# monoclonal gammopathy of uncertain significance

Organism: Danio rerio
Source: Alliance of Genome Resources disease annotations
Evidence codes: IEA electronic annotation

A blood protein disease that is characterized by the presence of an abnormal protein called monoclonal protein in the blood.

Associated genes (2):
- cd28 (CD28 molecule): implicated via orthology, IEA based on CTLA4 (Hsa)
- myd88 (MYD88 innate immune signal transduction adaptor): implicated via orthology, IEA based on Myd88 (Mmu)

Further genes annotated to more specific terms (1):
il1fma

Identifier: DOID:7442
Synonyms: benign monoclonal gammopathies; benign monoclonal gammopathy; MGUS; monoclonal gammopathy of undetermined significance
Parent terms: is a plasma cell neoplasm; is a Paraproteinemias; is a Hypergammaglobulinemia
Child terms with annotated genes: Schnitzler syndrome (1)
